lung-brain developmental disorder
Homo sapiens, Alliance of Genome Resources disease annotations

A syndrome characterized by early-onset respiratory distress, chronic hypoxemia, diffuse parenchymal lung abnormalities on chest imaging, and developmental delay, with speech and language development more severely affected, that has material basis in homozygous or compound heterozygous mutations in the TMEM63B gene on chromosome 6p21.

Identifier: DOID:0070804
Synonyms: LBDD
Parent terms: is a autosomal recessive disease; is a syndrome; is a lung disease; is a Developmental Disabilities
Evidence codes: IAGP association of genotype and phenotype

Associated genes (1):
- TMEM63B (transmembrane protein 63B): implicated, IAGP
